TFCP2 (transcription factor CP2)
Homo sapiens, ChEA3 tissue library, lymphatic

Content: genes co-expressed with the factor in samples of this tissue

Co-expressed genes (300):
CTCF, SF3B2, SAFB, UBTF, ANP32B, NAP1L1, KHDRBS1, ANP32A, TERF2, TRIP4, NOAZFP, HNRNPM, ACTR2, HNRNPA2B1, TAF15, FUBP1, ZNF101, AATF, HNRNPUL2, CDV3, OSBPL11, HNRNPA1, HDAC1, HNRNPA3, HNRNPD,
SEPTIN9, ZNF135, THRAP3, PDCD7, SET, PPP3R1, RSL1D1, TMEM255A, WAC, USP11, OXSR1, EIF5B, DDX23, DAP3P2, CIZ1, LSM14A, DDX46, UPF2, SMC1A, HNRNPUL1, MTMR14, RUFY1, CHAF1A, FUBP3, CCNK,
CIRSR, MS4A8, ZMAT2, MYBPC2, TAF4, NCOA5, ILF3, HHAT, HNRNPR, IKBKGP1, CHD3, DCAF5, TOP2B, VANGL2, CCDC42, UTP14A, TCF3, RNF220, KCTD5, LBH, SAAL1, TSLIG3B, BNIP3P9, EIF4HP1, LDB1,
ZC3H18, GLYR1, TSLIG2, RBM17, HNRNPDL, ZNF202, SMARCA4, CBFB, MARK2, MGAT3, WIPF2, KRI1, LOC102724594, TACC3, SFPQ, SART3, VAV1, LMNB1, NAT10, INTS4, CASC3, CETN3, RPL22, SLC4A1APP1, USP4,
EIF2D, SART1, RAD21, MKRN1, RTF1, ARHGAP30, RPL18AP3, RP11-318A15.7, SRP72, GTF2IP4, MBD2, USP48, INO80B, DHFR2, RP11-570P14.1, HNRNPA1P67, RP1-241P17.4, CHD4, CDC16, AC079776.4, PSIP1, MSL2, CDCA7L, RANBP9, CCDC34,
YBX1, RBM8B, SSRP1, RPS10-NUDT3, PDCD4, RBM34, LGI2, CD79B, KAT14, POLR3D, EIF1P3, ZNF804A, SNRNP200, GAR1, PHEX, PTPRA, RPL14P1, ABCD1P4, PNRC2, SUFU, GRB2, HNRNPH1, FIP1L1, PMF1-BGLAP, PPM1B,
TADA2A, SMARCC1, SUMO2P7, FUS, CHERP, BTK, RP11-461G12.2, SEPTIN6, INTS14, RP4-613B23.5, BCL9, PITPNB, PRDX2P2, BAZ1B, GNRHR2P1, RPL7P1, DTX1, ARHGAP25, PUM2, GPATCH11, DNMT3A, HNRNPH3, CHMP7, FAM3C2P, LSM14B,
PKIA, ALOX15P2, ZSCAN2, RP11-305B6.1, PHF14, EFCAB14P1, KPNB1, GP5, XXBAC-BPG181M17.5, FABP5P1, SLC4A1AP, INCENP, NPM1, RPL6, USP7, AP000275.65, WDR82, SUMO2P4, JAKMIP2, PSMC3IP, EPHB1, CCDC112, TRA2A, MAT2B, NOL8,
PABPN1, RP11-287F9.1, JRKL, SHLD2P3, REXO4, RPL7P9, TIMELESS, CEP290, PPP1R8, ZFP69, CEP63, ALDH5A1, RP11-181C21.4, EIF3L, UBE2O, SUZ12, NCBP2, COIL, SUMO2P3, CNOT3, EIF3A, NSMAF, DRC5, EIF2AK1, TGS1,
KDM1B, SYNCRIP, SMARCE1, NUCLEOLIN, RPS11, CPSF7, CHI3L2, MED1, HNRNPUL2-BSCL2, C22orf46P, UBE2K, RPL7P23, IPO7P2, KLHDC1, MEN1, ACADM, RABEP1, ACHE, PYCR2, AC002985.3, CSDE1, PRKCB, PRPF38B, SNRPEP6, AC006978.6,
AC009963.5, TAF1A, ZBTB14, TPT1P12, PRCC, PPP4R3B, DHFR, SEC62, ZSCAN29, BRD4, EEF1B2, CCDC117, PPIAP22, MEX3C, STAT6, RHBDD1, HNRNPA1L3, PARP6, PSME3IP1, YWHAB, ZBTB33, CARMIL3, MEP1A, TOP1MT, TRIM60P18,
BEX4, HNRNPA1P13, RERE, EIF4BP4, MPHOSPH10, PRPF3, RP11-134F2.7, CCDC102A, STK17A, FUNDC2P2, RALBP1, GTPBP4, TRIM34, GRIPAP1, ZNF146, SMARCC2, FCMR, WDR26, AP4E1, ZNF767P, HMGN1P37, ACTR3, TRMT1L, CLLU1-AS1, E2F5
